Organism: Homo sapiens
Source: HGNC gene groups

Members (4):
MEF2A, MEF2B, MEF2C, MEF2D

Gene group: Myocyte enhancer factor 2 proteins (MEF2)
In the field of molecular biology, myocyte enhancer factor-2 ( Mef2 ) proteins are a family of transcription factors which through control of gene expression are important regulators of cellular differentiation and consequently play a critical role in embryonic development. In adult organisms, Mef2 proteins mediate the stress response in some tissues. Mef2 proteins contain both MADS-box and Mef2 DNA-binding domains.
Identifier: HGNC group 649
